Organism: Arabidopsis thaliana
Source: Gene Ontology annotations
Aspect: biological process
Evidence codes: IMP mutant phenotype

Genes annotated directly (2):
- IREG1 (iron regulated 1): acts upstream of or within, IMP PMID:19861554
- IREG2 (iron regulated 2): acts upstream of or within, IMP PMID:19861554

GO term: cobalt ion transport
The directed movement of cobalt (Co2+) ions into, out of or within a cell, or between cells, by means of some agent such as a transporter or pore.
Identifier: GO:0006824
Synonyms: cobalt transport
Parent terms: is a transition metal ion transport; is a monoatomic cation transmembrane transport
